# Synthesis of diphthamide-EEF2

Organism: Rattus norvegicus
Source: Reactome, Enrichment Map gene sets
Note: members projected from human orthologs

Genes (3):
Eef2, Dph5, Dph6

Identifier: R-RNO-5358493.1
